Organism: Caenorhabditis elegans
Source: WormEnrichr library GO Cellular Component AutoRIF Predicted zscore
Set type: genes predicted for the term from their co-expression with genes already linked to it

Genes (200):
W09G3.8, Y82E9BR.14, C17H11.6, ZK856.11, drap-1, sek-1, C09G9.1, mdt-28, C47B2.2, W06H8.6, pas-6, F57A8.1, dmd-6, dhcr-7, rab-5, F48C1.5, sem-4, miz-1, W09B6.4, dsh-1, arx-5, lig-4, dnc-6, Y39A3CL.3, daf-19,
gmeb-1, unc-94, sup-12, sedl-1, F58B3.6, rab-35, pdcd-2, Y57A10A.29, idha-1, cdc-42, ippk-1, rgs-1, unc-50, W03C9.5, Y95B8A.6, M163.1, cey-1, snpn-1, snb-1, Y71F9AR.4, F26F12.3, praf-3, arx-6, F26D11.1, sto-4,
plp-1, isp-1, moa-2, lpl-1, ubc-13, Y39A1A.3, gsp-2, C47G2.3, Y37E11AM.2, tmem-184, cox-4, gsp-1, W04C9.2, Y106G6H.8, Y54G11A.9, sec-61.G, F45H10.2, znf-593, F21F3.6, lgg-2, ulp-4, T28D9.1, rap-2, tmem-258, Y87G2A.18,
anat-1, epn-1, somi-1, let-60, F23H11.5, Y11D7A.10, Y54E10BL.3, nosr-1, C14C11.7, F57G12.1, nxt-1, Y71F9AL.10, arl-8, slrp-1, mage-1, R06C1.6, atp-4, T23F2.5, F38B7.3, trpp-1, rpl-18A, R02F2.1, grk-1, ZC443.3, cox-5A,
mif-3, prx-14, C05A9.2, fkb-2, F54B11.5, atg-18, atf-7, efn-2, plpp-1.1, F25G6.8, ceh-88, F08G2.4, nhr-4, ags-3, sar-1, sao-1, let-607, Y47D3A.20, arx-3, cox-7C, C18B12.4, snr-5, fkb-1, C14A11.9, T19C3.4,
Y73E7A.6, aho-3, M02B7.7, nhr-49, cytb-5.2, Y44A6C.1, nhr-274, rpl-41.1, jamp-1, fbxl-1, ZK632.9, F36D4.5, rab-11.1, mbk-2, M01H9.3, C24D10.6, rer-1, mfb-1, F53F10.8, rps-27, mxl-2, smp-1, nhr-1, sqv-3, aipr-1,
T23G11.7, sec-61.B, mlc-5, dib-1, dct-1, cni-1, unc-108, ufm-1, rcan-1, nfyb-1, rnf-5, cks-1, zfp-1, plin-1, nhj-1, mpk-1, pmpl-1, cap-1, tag-321, arx-7, B0546.4, znf-706, cnb-1, F09E5.7, F13H10.8,
lst-2, hlh-30, tag-120, F46H5.2, flcn-1, vps-32.1, bed-2, ced-10, lin-26, mrps-16, rnp-1, dylt-1, his-71, pqn-53, ZK673.2, cmd-1, K10C3.4, tram-1, aip-1, Y74C10AL.2, goa-1, Y48E1C.4, Y57G11C.33, lap-2, let-70

Set: small ribosomal subunit (GO:0015935)
